Organism: Saccharomyces cerevisiae S288C
Source: Alliance of Genome Resources disease annotations
Evidence codes: IEA electronic annotation

Associated genes (1):
- CYT1 (ubiquinol--cytochrome-c reductase catalytic subunit CYT1): implicated via orthology, IEA based on CYC1 (Hsa)

Disease: mitochondrial complex III deficiency nuclear type 6
A mitochondrial complex III deficiency characterized by onset in early childhood of episodic acute lactic acidosis, ketoacidosis, and insulin-responsive hyperglycemia, usually associated with infection and that has material basis in homozygous mutation in the CYC1 gene on chromosome 8q24.
Identifier: DOID:0080115
Synonyms: CYC1-RELATED CONDITION; MC3DN6
Parent terms: is a mitochondrial complex III deficiency
